Organism: Homo sapiens
Source: Rat Genome Database disease ontology annotations
Evidence codes: EXP inferred from experiment; IAGP association of genotype and phenotype

Genes annotated directly (3):
- BIN1 (bridging integrator 1): EXP from CTD; IAGP from ClinVar PMID:18414213; IAGP from ClinVar PMID:25741868; 1 more
- SPEG (striated muscle enriched protein kinase): EXP from CTD
- FLNA (filamin A): IAGP from ClinVar PMID:25741868

Further genes annotated to more specific terms (3):
CAPN3, CYP1B1, MAP3K20

Disease: autosomal recessive centronuclear myopathy
A centronuclear myopathy that has material basis in autosomal recessive inheritance.
Identifier: DOID:0111216
Synonyms: AR-CNM; centronuclear myopathy, recessive; myotubular myopathy, autosomal recessive
Parent terms: is a autosomal recessive disease; is a centronuclear myopathy; is a congenital structural myopathy
Child terms with annotated genes: centronuclear myopathy 2 (3); centronuclear myopathy 6 with fiber-type disproportion (1); centronuclear myopathy 5 (2)
